# mantle zone of r5BM

Organism: Mus musculus (genes given as human orthologs)
Source: Harmonizome dataset Allen Brain Atlas Adult Mouse Brain Tissue Gene Expression Profiles
Set type: tissue
Association: gene-tissue associations by differential expression of gene across tissues
Measurement: gene expression by in situ hybridization

High expression (622):
PKMYT1, ALOX5, PILRB, BCL10, SORD, MTRFR, TM7SF2, MYBPHL, PDGFRL, RBM27, ZDHHC12, ZSCAN29, METTL21C, CRYGD, GSTM1, POLG, TLL1, NOD2, PON3, BAP1, FGF19, SLC36A4, FAM124B, NAA50, PDCD10,
ZCWPW1, CENPQ, SERPINA11, PARP2, SH3BGRL2, ATP6V1E1, THUMPD1, PHB2, MSTO1, MOCS3, N4BP3, TRAP1, RCBTB2, SLC22A23, TTC23L, HSPG2, ERMP1, SEZ6L2, SPNS3, CEP162, C6orf15, ABCA2, GFRAL, CHMP1A, TMPRSS11A,
SIK3, TUFM, HIF1AN, SAMM50, CAPZA3, KRT40, TAS2R7, TMEM17, ACTC1, PDLIM2, DIP2B, OTOR, GALM, GPR37, OR2B11, ZNF397, DNLZ, GTSE1, GMPS, DAZAP2, CACNG1, TAS2R41, UBE2I, DENND5A, DYNC1I1,
PANK4, C1orf74, PEX16, IFNK, SCNN1G, BCL2L1, NME5, SLC12A3, FRMD4A, ADAMTSL2, NCOA4, RNF41, EFCC1, BRMS1L, KLHL32, CTRL, ENPP5, MNAT1, RNF14, MYOM3, PLLP, BCAS3, HOXB13, PPCS, TEX264,
ARHGEF6, ATP5MC3, IGDCC3, TRAF5, NHLH1, COA3, EMP2, JAM3, SLC38A4, COX14, THTPA, CCDC184, CCDC25, ANLN, PCDHGA3, CHPF2, ALPK2, GUK1, BIN1, ATP5IF1, AURKC, ASB13, REL, WNT7B, HCRTR2,
MPPE1, NINL, SNRNP25, GRIK4, LCORL, QPRT, BMP8A, HMOX1, TMED1, IFI44L, LRP2BP, SPATC1L, PSMG2, SEPTIN4, AVL9, DAP, PIRT, TKTL2, MKKS, GPHA2, USP42, PSMB1, CCNH, UGCG, CHURC1,
CSTB, MGST3, SMU1, CUL5, GRM8, APMAP, AP3S2, MROH7, TBC1D2B, APOB, FBXO3, ARHGDIG, MISP, CDKN2B, SLCO3A1, TRIM14, RYK, AURKA, PNPLA7, ADGB, IPO4, EDIL3, ARTN, EMILIN3, ARHGAP44,
ODF4, ATG5, RNF13, EMD, PEX14, LIF, POU2AF3, ZFP2, TOR1AIP1, ETNK2, CCDC127, FA2H, COQ7, CFAP299, GJB1, VPS29, STK3, C10orf88, PSMA6, HMMR, USP54, TRIM8, WDR1, SACK1H, EP400,
CYTH2, MARK4, TPPP2, FRRS1, EPB41L3, SNX27, M6PR, MINDY1, TMCC2, POLM, ELOVL1, TMEFF1, ADIPOR2, FASTK, SGO2, S100B, MRPS11, MRPL58, SLURP1, EPS15L1, ATPAF2, ARID4B, PLP1, KANSL2, LRMDA,
CUL4A, SMAP2, OSTN, PCDHAC1, OASL, SMTNL2, SLC16A3, ANKRD55, ZNF384, CALHM4, TMPRSS12, KLHDC8A, CDC16, FAM168B, ECSIT, SLC28A3, DCT, PBDC1, ZNF503, KRT222, PFKFB2, CNNM2, ZNF217, KCNJ16, ZSWIM7,
MMP10, ARID1A, PRSS56, SPAM1, RAB30, DENND2C, TNFSF15, NDUFC2, SLCO2A1, PDCD6, EIF3I, HES6, TPT1, PSMD14, GALNTL5, SNRPD2, TMEM184C, MTRR, GPR162, LCTL, OR52D1, SELENOT, GSX2, ANKRD28, MOCS2,
TAF13, TCHHL1, MRPL35, YOD1, AASDHPPT, SEPTIN3, PGF, UTP3, TBXAS1, COA4, PLET1, RBKS, S100A16, KLF7, ACOT8, ZYX, ABCD3, OPTN, TFPI, OTX1, MANEA, TUBA3E, TMEM190, FAN1, PNPO,
AURKB, FOLR2, ACP7, PLCL1, SLC51B, SCN10A, FGGY, MAP2K6, PGRMC2, OMG, LOC101928991, PPIP5K2, CA2, MAP1LC3B, TRAPPC3, DTD1, GML, TSHZ2, LRRC27, ORC3, CPAP, RSRC1, PNRC1, YARS1, RNF115,
CDC42BPG, MOK, STARD10, MT-ND3, STC1, GTPBP8, SHCBP1, SEC16B, CCDC32, ZSCAN30, INHBB, ACKR4, ATP8B1, MUS81, LRRC49, NSUN4, ELF4, CEPT1, ANTKMT, FRS3, S100A3, PCDHGA2, FAM228B, SLC6A9, NDUFA3,
IMPG1, B3GNT8, NAA60, HGH1, CIMAP1D, ATP5F1A, SLC25A5, ELP3, NAPSA, EMC9, TRIP11, NOL6, PDZD7, UBQLN3, BEX3, RNF222, NUDT15, SDF4, ZNF652, ZNF169, RIMKLA, ESD, CREB3, C1orf115, HDHD2,
ENTPD2, ATG12, TRAF3, PYCR2, CYP2S1, REEP5, CLDN12, HAPLN2, OCM, APCS, PLEKHG3, LTC4S, ATP2B3, EIF2AK1, AICDA, CLDN11, SELENOI, SNRPD3, FEZ1, KCTD21, UPK1B, CDHR3, GATM, STK24, TTC39B,
ATP8A2, DCTN3, ELAPOR2, MYH7, BAZ2B, KLF2, KPNA1, RASSF2, RRAGB, OTOS, LTAP1, MARCHF5, SOX10, ZNF438, CDC5L, BDKRB2, PSAT1, MYO6, AGR3, ABCC2, TMEM45A, SNX5, TIMCC, OR10J5, NRBP1,
SGSM3, NXPE3, TAOK2, AGPAT3, SMURF1, HSPA4L, RAB29, YAE1, SFRP2, SNX6, SERINC5, AKR1B1, HHAT, LPIN1, GOLGB1, DMBT1, UQCRC2, NEGR1, EIF3F, KIF13B, BBS7, SLC39A13, DCDC2, USP33, MINAR1,
WDR18, NCKIPSD, CYSLTR1, PPM1A, IRAK1, TIMM22, RAF1, DIP2A, ACTB, MRPL4, MCRIP2, PITRM1, GLUL, EXOG, SAMD15, PLK1, CA13, C9orf85, COQ9, GATAD2A, SEC24A, SLC36A1, CPTP, PCBD2, USP19,
RNF224, NDUFAF2, DAP3, CLYBL, AMD1, SLC25A31, COX6A1, CMTM5, FAM78B, MYO3B, BTD, HLX, CBLC, ELAVL1, SOWAHB, HECW1, SPTLC2, VEGFB, PALB2, ITGAD, ADAM23, FANCD2OS, GLTP, SLC35B2, GFI1B,
FAM135A, DDX47, NOC3L, ADAMDEC1, NDUFB2, TRAF7, GUCY1A2, ALDH16A1, ENDOD1, CARD9, ACTA1, PLAC8, GFPT2, NEURL3, RTN4IP1, PHB1, MPP4, MRPL22, RIC3, TCP11L1, ZNF665, RPS28, RHOJ, NIPA1, JKAMP,
GREM2, TMEM50B, NHERF2, LEMD3, TJP3, TADA2B, PRR18, ANKIB1, RHAG, SLC4A3, BARD1, NDE1, TMEM185A, MIMS1, AP1G1, CTBP1, APBB1, HCN2, CIB3, TEX36, NODAL, GAS6, NDUFA2, EMILIN2, BACE1,
MOBP, NICN1, VEPH1, RERG, NUS1, ALG1, ABRAXAS2, MPZL2, FKBP3, TSLIG3C, NGFR, NPHP4, WWOX, GALNT15, TARM1, VPS52, CCDC177, MDP1, GKAP1, MED21, RAP1GDS1, RNF128, GLDN, CDCA7, FNDC8,
SCARB2, PSMA5, FBXL7, EPCAM, NDUFV2, PIGT, PANX2, UBASH3A, MMEL1, PHYKPL, PRR5L, NXPH2, SULT1C3, CCL25, SUDS3, VKORC1L1, SLC45A3, LMNA, LAT2, SLC3A2, TOM1L2, TRIM55, B3GALT4, ERAL1, RGS2,
BNIP3L, PSMD1, PICALM, DLX5, MINPP1, AP2A1, PGLYRP2, MED8, IQSEC1, MPC1, TYW3, PGGHG, ENAH, ZMPSTE24, ANKRD35, TMCO1, BLTP3A, ETHE1, PCDHA2, EXOC6B, KANK4, KYAT3

Low expression (600):
NMI, PCK1, NCKAP1L, EYA1, MAOA, SMARCAD1, PRKCG, TDRD6, KIF11, POPDC1, ARL13B, ATP4B, PCDHGA9, RAC3, CELF3, SAXO6, RADX, HK2, SGMS2, VWA5B1, MST1R, HRH3, OR10P1, SAXO2, PLXNB2,
FREM1, TMEM121B, FGFBP1, ZNF467, NPPC, C15orf40, IRAK1BP1, CLRN1, STK32B, RAPGEFL1, CTXN1, TNFRSF1A, CD6, ANPEP, ARL15, SORCS2, EPC2, IL23A, ATP7A, PIK3R6, COL7A1, RIC1, RFC5, TMEM196, MOXD1,
NPR3, GGH, ZNF777, LINGO3, DKC1, PFKFB4, B9D1, SPATA21, DOCK4, HPGD, GPR39, SLC7A11, XRCC1, CYB561, CCDC17, PTPN2, MMD, ITPRIPL1, KLHL28, MIMS2, PSIP1, GPSM1, TES, ARHGAP33, PRRG1,
TMEM229A, VEGFC, IL5RA, PDK1, DAB2, NPL, TRAM1, SOX30, SPAG8, ACBD7, TNFRSF18, SACK1A, PPP1R17, KIF24, CBLN1, DLC1, RTBDN, ITPRIP, DOCK2, CSPG4, KCTD13, GCM2, NAT14, IQGAP3, GPR137C,
ALPK1, SLC30A2, LRRC58, ZMAT1, SYNGAP1, ELMOD2, CITED2, CDC42BPA, PRM3, AKR1C4, SPATA46, MAP3K14, TFAP2B, SLC66A1, SRD5A2, IL9R, RFC1, RNFT1, JPH2, ITPKA, CCK, ITM2C, SUN5, ZNF335, RAP2B,
TBX19, WDR19, ZNF14, CBX4, ORC4, XKR4, CD200R1L, F11R, PROS1, KLRG2, LUC7L2, EXOC3L2, ZBTB37, DRP2, GRXCR1, SEPTIN12, KCNJ4, CYP8B1, TSNAXIP1, C5orf47, NPFFR2, UNC13B, TMEM263, INTS13, PDXP,
PELP1, FAM13C, CNBP, PRR23A, SUZ12, NUDT13, PSME2, SASH1, HNRNPM, FOXS1, RGS9, ZNF287, TBCCD1, OLR1, CACNA1G, SERPINB9, LAMC3, TMOD4, PCK2, AJAP1, CENPE, FCMR, ZC3H12D, SYCP1, RAB17,
CFAP90, TRPC6, TMEM86A, MOB1A, TRAPPC6A, C16orf90, CASP3, FAM131A, SFPQ, LOC390937, HPD, FBXL3, ZGPAT, SF3B3, GFRA2, SH3TC2, TRIM40, ITGB2, POLE, NNAT, SEC14L2, ARHGDIB, DNAAF3, OR1Q1, DOCK8,
UBTD1, IL18, TET3, FRMPD2, ZNF606, RAPH1, TM9SF1, TM9SF2, RDH5, RAI2, MMP20, USP30, NUP35, DLG4, SCAI, CSE1L, LDLRAD3, KCTD2, MECP2, S100A8, PIGS, RNF25, CCDC181, FADS2, NOTUM,
MPIG6B, LGR4, PSMB8, POSTN, CCDC68, TAC1, OSBPL11, ZP1, GNG13, PIWIL1, PCED1B, LCN8, MAN2C1, MTG2, CD3D, TSLIG3A, LDHA, TARDBP, LUC7L3, CDC42SE1, ZSCAN5B, DNAJB5, HEBP1, CDKL3, B2M,
NCF1, MOB3C, CELF2, WNT10A, NREP, TRIM60, SARNP, LTBR, SHISA7, SMARCA1, FMOD, SP110, B3GNT4, PRAG1, ZMYND10, SEC14L1, PKIB, ZER1, USP53, KLF10, MPP7, GSE1, PCDHGB4, DMRT1, C2orf80,
NWD2, MRPL33, MAB21L4, RPTN, BEST1, SRRM4, CNNM4, TP53I11, ADAD1, CNPPD1, NYX, APOH, ERBIN, QRFPR, MALT1, GRIK3, EP300, ICAM5, CAPN10, PPP1R3C, OXTR, ZC3H12A, TNC, SIGLEC10, LRRN2,
ZCCHC24, BFSP2, FHIP1B, HORMAD2, TREM2, PRDM16, CCDC57, NCCRP1, LAMB3, CPPED1, SDC3, PCDH8, RELN, JPH4, ITGAL, LRRD1, IMP4, PAXX, NPY1R, TBC1D20, SHC1, HECTD4, RAD54L2, DCLRE1A, ABCD1,
GFY, ZC3H3, CD2AP, PHF8, KCNH3, NAAA, REV1, COA5, TAS2R31, GDF1, GAS7, SHISA5, GCM1, ZNF729, RARRES1, CAMK2A, DIMT1, KLHL6, SLC2A12, FAM107A, SLC46A1, ZFP36L2, MS4A1, BRWD3, MIB2,
MERTK, RIMS3, STEEP1, PCDH20, CD47, HNRNPA2B1, PDLIM4, CHTF8, NCF2, LOC101928761, MMRN1, NARF, GAL3ST2, TROAP, SSTR1, LIMD2, NR1I2, TUBAL3, C8A, DCLK1, SLC6A17, INTS14, VWA2, SPINT2, EDNRB,
PTPRK, IL1RAP, LGALS4, RFX4, TRMT10C, DRD3, PCDHGB6, NDST3, GDPGP1, SPIB, HEY2, TBPL1, STYK1, BAZ1B, LUZP2, ARPC5L, AGBL5, ZNF25, SP7, TRPA1, EYA2, UNK, CENPC, SSC5D, RBM12,
ADGRD1, PKHD1L1, MNMIP1, ATR, ERLIN2, SNAI3, ARHGEF7, PLEK, NEMP1, ADAM12, HOXC10, C3orf70, ZMIZ2, SPRN, SLC44A5, LTBP4, PRKG1, TRMT13, ORAI3, ZNF780B, SMAD9, CENATAC, SUN1, POR, KCNK18,
KRT4, KLF5, GFI1, TOB1, OR1L8, CDIN1, CHST9, IGSF6, EML5, RAD9B, SMARCAL1, IZUMO3, C9orf78, LGALS3, ANKRD26, GPR20, C2CD4C, TINAG, DBR1, EEPD1, IER5L, CBFA2T3, CCNB3, HTRA3, PRDM6,
TMEM267, KLK12, GSDMD, KY, NEUROD2, PLEKHH2, SUGP2, ZNF646, SAMD14, PUM2, CDCA2, SMIM24, PTPRB, ZFAND3, CMKLR1, GPR83, GPR146, SLC25A41, DDR2, GNB4, RAB5B, PER1, PPP1R3B, XPO5, NDC80,
PIGA, ACR, NQO1, IGFBP5, GPR26, MAPK8IP3, ACOT2, POLR1D, CD2, MTCL1, INSM1, CDX1, KIRREL1, TTC36, FBXL14, SFRP5, CCDC82, ATP6V0D2, TMEM116, SPATC1, SNX18, PCSK1, TXNL4B, RSPH4A, ABCA9,
DNAI4, GALNT13, ATP9A, TTPAL, GNAQ, KHNYN, ADGRL3, MPEG1, KHDRBS2, DYNLT1, TXN2, FFAR3, MAP3K2, POLR3D, KCNK5, AP4E1, FNDC3A, MMP25, XCR1, ARFGAP1, SPHKAP, COCH, SCN9A, RAB23, CST5,
INHBA, CRELD2, CTPS2, PLA2G2F, ARG2, SLC12A9, STAC, BAG4, CASZ1, ST3GAL2, SLC22A25, KIF2B, CYRIA, IQCC, CDK5R1, CACNG3, HDGFL3, CPB2, CDK13, DMRTC2, AMPD1, PPP1R26, TMIE, RRP9, CTU1,
SCN3A, LIN7A, GALR3, SLC60A1, FNBP4, IRF2BPL, MAP3K5, LIPM, AADACL4, DNAI3, AP4S1, SRSF10, UACA, ANKK1, MFAP3, FBXO43, HS2ST1, MGAT4C, CTDNEP1, GLOD4, PALM, KCNS2, RAPGEF1, CFAP141, MNT,
PHC3, CFAP126, RETREG3, TGM1, PARP6, CCR10, IQGAP2, EPOR, MPP2, MCMDC2, TMEM47, GJA3, CHN2, ITIH4, SRA1, DRC5, RALY, ABR, ACE2, PLPPR4, MEF2A, TTC13, LPL, PLCB1, SRGAP1
